Gene set: LYMPH
Species: Homo sapiens
Database: Enrichr library TISSUES Experimental 2025
Set type: genes or proteins expressed in a tissue or cell type
Resource: https://tissues.jensenlab.org/Search

Genes (396):
AARS1, ABCF1, ABCF2, ABCG4, ABHD14B, ACAA2, ACOD1, ACOT13, ACTG1, ADIPOR2, AHCY, AHSA1, AK2, AKT1, ALG3, ANAPC2, ANXA11, AP1M1, AP2M1, APEH, ARF1, ARFIP2, ARHGAP45, ARHGDIA, ARHGDIB,
ARPC1A, ASAP1, ASNS, ATAD3A, ATF4, ATF5, ATIC, ATP5F1A, ATP5F1B, ATXN2L, B2M, BCAR1, BLK, BLMH, BRD2, BTG2, BYSL, C1QL3, CALM2, CAP1, CAPN10, CCDC69, CCNB1, CCT3, CCT5,
CCT6A, CCT7, CCT8, CD22, CD300LF, CD37, CD74, CD79A, CD79B, CDK11A, CENPM, CHD4, CHMP7, CIAPIN1, CLSTN1, CLTA, CNBP, CNDP2, COPE, COQ8B, CORO1A, CPNE1, CPNE5, CS, CUX1,
CYB561A3, CYFIP2, DBNL, DDB1, DDX24, DDX39A, DDX41, DEF8, DKC1, DNAJC11, EDEM2, EEF1A1, EEF1B2, EEF1D, EEF2, EFTUD2, EHD1, EIF2S3, EIF3B, EIF3C, EIF3D, EIF3F, EIF3H, EIF3L, EIF4A1,
EIF4B, EIF4G1, EIF4H, EIF5AL1, EIF6, ENO1, EWSR1, FASN, FBL, FCRLA, FDPS, FEN1, FKBP4, FKBP8, FOXM1, FPGS, FTH1, FUS, GANAB, GAPDH, GARS1, GDI2, GGA2, GNB2, GNPDA1,
GOT2, GRHPR, GRK2, H2AZ1, H3-3B, HACL2, HADHA, HCFC1, HCLS1, HDAC1, HDLBP, HLA-A, HLA-B, HLA-C, HLA-DPA1, HLA-DQA1, HLA-DRA, HLA-DRB1, HLA-DRB3, HLA-E, HMCES, HMGA1, HMGB1, HMGB2, HMGN2,
HNRNPA1, HNRNPAB, HNRNPC, HNRNPF, HNRNPU, HNRNPUL1, HS3ST1, HSP90AA1, HSP90AB1, HSPA8, HSPD1, IFI30, IL9R, ILF3, IMPDH2, INTS9, JTB, KEAP1, KHSRP, KPNB1, LDHA, LOC102724560, LOC112694756, LONP1, LRFN4,
LRRC59, LRRC75A, LSP1, MAP2K3, MAP3K3, MAP4, MARCKSL1, MARS1, MCM3, MCM5, MCM7, MDH2, MMS19, MRPL13, MRPS27, MYBL2, MYO1E, NACA, NAP1L1, NASP, NCF1, NDUFV1, NISCH, NONO, NOP53,
NPM1, NUP188, NUP62, OAZ1, OCLN, P4HB, PA2G4, PABPC1, PAICS, PARP1, PCK2, PDCD11, PELO, PELP1, PFKL, PFN1, PGAM4, PHB1, PHB2, PHRF1, PKM, PKN1, PLCG2, PLEK, PLIN3,
PLK1, PMPCA, POLDIP3, POTEF, POU2AF1, PPIA, PPIF, PPP1CA, PPP1CC, PPP2R1A, PPP2R5D, PPP6R1, PRDM15, PRDX1, PRKCSH, PRRC2A, PSAT1, PSMB4, PSMC3, PSMC4, PSMD3, PSME3, PSPC1, PTBP1, PTMA,
PTPN6, PTPRCAP, PVRIG, PYCR1, QARS1, RAB7A, RAC2, RACK1, RAN, RBBP7, RBM38, RBMX, RELA, RFPL4A, RFTN1, RHOA, RNASE1, RNF187, RPL10A, RPL11, RPL12, RPL13A, RPL14, RPL15, RPL18,
RPL18A, RPL19, RPL21, RPL23A, RPL26, RPL27A, RPL28, RPL3, RPL37A, RPL4, RPL5, RPL6, RPL7, RPL7A, RPL8, RPL9, RPLP0, RPLP1, RPLP2, RPS10, RPS14, RPS15, RPS16, RPS17, RPS2,
RPS20, RPS24, RPS25, RPS27A, RPS3, RPS3A, RPS4X, RPS5, RPS6, RPS7, RPS8, RPS9, RPSA, RRM2, RRP7A, RUVBL2, S100A9, SAFB, SARS1, SCD, SEPTIN9, SF3A3, SF3B3, SFTPA2, SH3GL1,
SH3KBP1, SHMT2, SKAP2, SLC1A4, SLC25A21, SLC25A3, SLC25A6, SLC38A10, SLC6A20, SLC7A5, SMARCA4, SMARCB1, SMPDL3A, SND1, SNRPB, SNX29, SOAT2, SREBF2, SRSF2, STARD7, SUMO2, SWAP70, TAGLN2, TARS1, TBC1D1,
TCL1A, TK1, TKFC, TKT, TLN1, TMSB4X, TNIP1, TOX4, TPI1, TPT1, TRAF7, TRANK1, TRAP1, TRIM28, TRPC4AP, TSC2, TUBA1A, TUBA1B, TUBA1C, TUBA4A, TUBB2A, TUBB4A, TUFM, TUT1, TWNK,
TXNDC5, TYMS, UBA1, UBB, UBE2V1, UCP2, USP5, VARS1, VARS2, VCP, VPS72, WARS1, WDFY4, WDR46, WDR6, WDTC1, XRCC6, YARS1, YBX1, YY1AP1, ZNF689
